respiratory metabolism: abnormal
Candida albicans SC5314, Candida Genome Database phenotype annotations

Growth with energy derived from respiration; growth on a non-fermentable carbon source. Examples of non-fermentable carbon sources include glycerol, ethanol, and lactate.

Genes whose perturbation gives this phenotype (1):
- MIG1 (transcription factor): null, homozygous diploid, classical genetics, decreased oxygen utilization PMID:11737641
